add3
Homo sapiens, Harmonizome dataset GeneRIF Biological Term Annotations

adducin 3 (gamma). Adducins are heteromeric proteins composed of different subunits referred to as adducin alpha, beta and gamma. The three subunits are encoded by distinct genes and belong to a family of membrane skeletal proteins involved in the assembly of spectrin-actin network in erythrocytes and at sites of cell-cell contact in epithelial tissues. While adducins alpha and gamma are ubiquitously expressed, the expression of adducin beta is restricted to brain and hematopoietic tissues. Adducin, originally purified from human erythrocytes, was found to be a heterodimer of adducins alpha and beta. Polymorphisms resulting in amino acid substitutions in these two subunits have been associated with the regulation of blood pressure in an animal model of hypertension. Heterodimers consisting of alpha and gamma subunits have also been described. Structurally, each subunit is comprised of two distinct domains. The amino-terminal region is protease resistant and globular in shape, while the carboxy-terminal region is protease sensitive. The latter contains multiple phosphorylation sites for protein kinase C, the binding site for calmodulin, and is required for association with spectrin and actin. Alternatively spliced adducin gamma transcripts encoding different isoforms have been described. The functions of the different isoforms are not known. [provided by RefSeq, Jul 2008] (NCBI Entrez Gene Database, 120)

Set type: biological term
Association: gene-biological term associations from literature-supported statements describing functions of genes
Measurement: association by literature curation

Genes (4):
ADD1, ADD2, ADD3, BECN1
